microRNA set: UDP-glycosyltransferase activity
Species: Mus musculus
Database: miEAA, miRPathDB GO Molecular function mature

microRNAs (1):
- mmu-miR-1960
